GO term: peroxisome
Species: Danio rerio
Database: Gene Ontology annotations
Description: A small organelle enclosed by a single membrane, and found in most eukaryotic cells. Contains peroxidases and other enzymes involved in a variety of metabolic processes including free radical detoxification, lipid catabolism and biosynthesis, and hydrogen peroxide metabolism.
Identifier: GO:0005777
Parent terms: is a microbody
Child terms with annotated genes: peroxisomal membrane (27); peroxisomal matrix (8)
Aspect: cellular component
Evidence codes: IBA biological aspect of ancestor; IEA electronic annotation; ISS sequence or structural similarity; NAS non-traceable author statement

Genes annotated directly (4):
- hsdl2 (hydroxysteroid dehydrogenase like 2): located in, ISS; IEA
- dnm1l (dynamin 1L): located in, ISS; IEA
- uraha (urate (5-hydroxyiso-) hydrolase a): located in, NAS PMID:16462750; IEA
- abcd1 (ATP binding cassette subfamily D member 1): located in, ISS

Genes annotated directly: is active in, IBA (14):
acbd5a acbd5b acot17 acot22 sod1 acot20 cratb cat lonp2 pipox acot18 acot21 nudt17 idi1

Genes annotated directly: located in, IEA (17):
- acox3 (acyl-CoA oxidase 3, pristanoyl)
- atm (ATM serine/threonine kinase)
- eci2 (enoyl-CoA delta isomerase 2)
- far1 (fatty acyl-CoA reductase 1)
- hao2 (hydroxyacid oxidase 2 (long chain))
- kcnip4a (potassium voltage-gated channel interacting protein 4a)
- kcnip4b (potassium voltage-gated channel interacting protein 4b)
- mavs (mitochondrial antiviral signaling protein)
- pex14 (peroxisomal biogenesis factor 14)
- pex19 (peroxisomal biogenesis factor 19)
- phyh (phytanoyl-CoA 2-hydroxylase)
- si:dkey-97m3.1 (si:dkey-97m3.1)
- smox (spermine oxidase)
- szt2 (SZT2 subunit of KICSTOR complex)
- tysnd1 (trypsin like peroxisomal matrix peptidase 1)
- urahb (urate (5-hydroxyiso-) hydrolase b)
- xdh (xanthine dehydrogenase)

Genes annotated directly: is active in, IBA | located in, ISS; IEA (5):
decr2, mffa, uox, mffb, ehhadh

Genes annotated directly: is active in, IBA | located in, IEA (4):
acoxl lacc1 nudt7 urad

Further genes annotated to more specific terms (25):
- abcd2 (ATP binding cassette subfamily D member 2)
- abcd4 (ATP binding cassette subfamily D member 4)
- atad1a (ATPase family AAA domain containing 1a)
- atad1b (ATPase family AAA domain containing 1b)
- ddo (D-aspartate oxidase)
- fis1 (fission, mitochondrial 1)
- fndc5b (fibronectin type III domain containing 5b)
- gnpat (glyceronephosphate O-acyltransferase)
- gnpat2 (glyceronephosphate O-acyltransferase 2)
- hmgcra (3-hydroxy-3-methylglutaryl-CoA reductase a)
- hmgcrb (3-hydroxy-3-methylglutaryl-CoA reductase b)
- ide (insulin degrading enzyme)
- pex12 (peroxisomal biogenesis factor 12)
- pex16 (peroxisomal biogenesis factor 16)
- pex2 (peroxisomal biogenesis factor 2)
- pex5 (peroxisomal biogenesis factor 5)
- pex5lb (peroxisomal biogenesis factor 5-like b)
- pex6 (peroxisomal biogenesis factor 6)
- pxmp4 (peroxisomal membrane protein 4)
- slc25a17 (solute carrier family 25 member 17)
- slc25a17l (solute carrier family 25 member 17-like)
- syt7a (synaptotagmin VIIa)
- syt7b (synaptotagmin VIIb)
- tmem35a (transmembrane protein 35A)
- ugl (ureidoglycolate lyase)
